Organism: Homo sapiens
Source: Human Protein Atlas

Genes (105):
- TRAV14DV4 (T cell receptor alpha variable 14/delta variable 4)
- WNT1 (Wnt family member 1)
- TRBV7-6 (T cell receptor beta variable 7-6)
- APOBEC3H (apolipoprotein B mRNA editing enzyme catalytic subunit 3H)
- TRAV2 (T cell receptor alpha variable 2)
- CD3G (CD3 gamma subunit of T-cell receptor complex)
- TRAV12-2 (T cell receptor alpha variable 12-2)
- CCL5 (C-C motif chemokine ligand 5)
- CYP4F22 (cytochrome P450 family 4 subfamily F member 22)
- CD40LG (CD40 ligand)
- TRBJ2-7 (T cell receptor beta joining 2-7)
- TRAV23DV6 (T cell receptor alpha variable 23/delta variable 6)
- TIFAB (TIFA inhibitor)
- TRBV3-1 (T cell receptor beta variable 3-1)
- SEPTIN1 (septin 1)
- CD96 (CD96 molecule)
- TRBV27 (T cell receptor beta variable 27)
- TRDV1 (T cell receptor delta variable 1)
- SUSD3 (sushi domain containing 3)
- TRBV4-2 (T cell receptor beta variable 4-2)
- TRAV17 (T cell receptor alpha variable 17)
- TRBV9 (T cell receptor beta variable 9)
- TRAV12-3 (T cell receptor alpha variable 12-3)
- TRBV7-9 (T cell receptor beta variable 7-9)
- TRAV22 (T cell receptor alpha variable 22)
- CD3E (CD3 epsilon subunit of T-cell receptor complex)
- UBASH3A (ubiquitin associated and SH3 domain containing A)
- TRAV26-1 (T cell receptor alpha variable 26-1)
- TRBV7-2 (T cell receptor beta variable 7-2)
- THEMIS (thymocyte selection associated)
- BCL11B (BCL11 transcription factor B)
- TRAV29DV5 (T cell receptor alpha variable 29/delta variable 5)
- TRAC (T cell receptor alpha constant)
- TRAV5 (T cell receptor alpha variable 5)
- TRBJ2-3 (T cell receptor beta joining 2-3)
- TRBC2 (T cell receptor beta constant 2)
- CD8B (CD8 subunit beta)
- TRAV8-4 (T cell receptor alpha variable 8-4)
- DOCK10 (dedicator of cytokinesis 10)
- P2RY8 (P2Y receptor family member 8)
- TRBV10-3 (T cell receptor beta variable 10-3)
- IKZF3 (IKAROS family zinc finger 3)
- CXCR3 (C-X-C motif chemokine receptor 3)
- TRAV8-3 (T cell receptor alpha variable 8-3)
- TRAV16 (T cell receptor alpha variable 16)
- TRBV30 (T cell receptor beta variable 30)
- SIRPG (signal regulatory protein gamma)
- APOBEC3G (apolipoprotein B mRNA editing enzyme catalytic subunit 3G)
- TRAV9-2 (T cell receptor alpha variable 9-2)
- CD6 (CD6 molecule)
- TRAV19 (T cell receptor alpha variable 19)
- TRAV21 (T cell receptor alpha variable 21)
- TRBV6-3 (T cell receptor beta variable 6-3)
- SLAMF6 (SLAM family member 6)
- ZNF683 (zinc finger protein 683)
- TRBV19 (T cell receptor beta variable 19)
- TRBV5-1 (T cell receptor beta variable 5-1)
- TRBV12-3 (T cell receptor beta variable 12-3)
- LCK (LCK proto-oncogene, Src family tyrosine kinase)
- IL12RB1 (interleukin 12 receptor subunit beta 1)
- GZMK (granzyme K)
- HLA-DOA (major histocompatibility complex, class II, DO alpha)
- CD226 (CD226 molecule)
- TRBJ2-1 (T cell receptor beta joining 2-1)
- GPR25 (G protein-coupled receptor 25)
- TRBV4-1 (T cell receptor beta variable 4-1)
- TRBV5-4 (T cell receptor beta variable 5-4)
- CCR6 (C-C motif chemokine receptor 6)
- TRBJ1-1 (T cell receptor beta joining 1-1)
- CD3D (CD3 delta subunit of T-cell receptor complex)
- TRAV8-1 (T cell receptor alpha variable 8-1)
- ITGB7 (integrin subunit beta 7)
- SNX20 (sorting nexin 20)
- CCR5 (C-C motif chemokine receptor 5)
- TRBV29-1 (T cell receptor beta variable 29-1)
- TRAV13-2 (T cell receptor alpha variable 13-2)
- SKAP1 (src kinase associated phosphoprotein 1)
- TRBV6-1 (T cell receptor beta variable 6-1)
- MAP4K1 (mitogen-activated protein kinase kinase kinase kinase 1)
- TRAV4 (T cell receptor alpha variable 4)
- TRBV7-3 (T cell receptor beta variable 7-3)
- TRBV20-1 (T cell receptor beta variable 20-1)
- SCML4 (Scm polycomb group protein like 4)
- NLRC3 (NLR family CARD domain containing 3)
- CD2 (CD2 molecule)
- TRBV6-5 (T cell receptor beta variable 6-5)
- TRAV25 (T cell receptor alpha variable 25)
- TRAV1-2 (T cell receptor alpha variable 1-2)
- TRBV5-6 (T cell receptor beta variable 5-6)
- CXCR6 (C-X-C motif chemokine receptor 6)
- TRAV12-1 (T cell receptor alpha variable 12-1)
- TRBV6-6 (T cell receptor beta variable 6-6)
- TRAV8-6 (T cell receptor alpha variable 8-6)
- TRAV3 (T cell receptor alpha variable 3)
- TRAV27 (T cell receptor alpha variable 27)
- TRBV15 (T cell receptor beta variable 15)
- TRBV2 (T cell receptor beta variable 2)
- SIT1 (signaling threshold regulating transmembrane adaptor 1)
- CD5 (CD5 molecule)
- TAGAP (T cell activation RhoGTPase activating protein)
- TRBV5-5 (T cell receptor beta variable 5-5)
- TRAV13-1 (T cell receptor alpha variable 13-1)
- TRBV18 (T cell receptor beta variable 18)
- TRBV12-4 (T cell receptor beta variable 12-4)
- CD8A (CD8 subunit alpha)

Gene class: Lung - T-cells (cell type enriched in tissue)
